congenital stationary night blindness 1E
Rattus norvegicus, Alliance of Genome Resources disease annotations

A congenital stationary night blindness characterized by autosomal recessive inheritance that has material basis in homozygous or compound heterozygous mutation in the GPR179 gene on chromosome 17q12.

Identifier: DOID:0110869
Synonyms: congenital stationary night blindness 1E autosomal recessive; congenital stationary night blindness, type 1E; CSNB1E; CSNB, complete, autosomal recessive; GPR179-related condition; GPR179-RELATED DISORDERS
Parent terms: is a congenital stationary night blindness; is a autosomal recessive disease
Evidence codes: IEA electronic annotation

Associated genes (1):
- Gpr179 (G protein-coupled receptor 179): implicated via orthology, IEA based on GPR179 (Hsa), Gpr179 (Mmu), gpr179 (Dre)
